Relations of Homo sapiens YPEL5 in curated interaction databases, through Pathway Commons

YPEL5 interacts with ADAMTS1 (BioGRID) [PMID 33961781]; ADCYAP1 (BioGRID) [PMID 26186194]; AMOTL1 (BioGRID) [PMID 24981860]; ARMC8 (IntAct/BioGRID) [PMID 26496610, 27173435, 29911972, 33961781]; CBFA2T3 (BioGRID) [PMID 33961781]; CNRIP1 (BioGRID) [PMID 20580816]; COPS5 (BioGRID) [PMID 20580816]; CORO2A (BioGRID) [PMID 33961781]; CRIPTO (BioGRID) [PMID 26186194]; CTBP1 (IntAct) [PMID 31041561]; CTDSP1 (IntAct/BioGRID) [PMID 32296183]; CTSA (IntAct/BioGRID) [PMID 27173435]; DCAF10 (IntAct/BioGRID) [PMID 26496610]; DDIT4L (IntAct/BioGRID) [PMID 32296183]; DDX5 (IntAct/BioGRID) [PMID 27173435]; ECHS1 (IntAct/BioGRID) [PMID 27173435]; EFHC2 (IntAct/BioGRID) [PMID 27173435]; EGLN3 (BioGRID) [PMID 26972000]; ELAVL1 (BioGRID) [PMID 19322201]; EMILIN3 (BioGRID) [PMID 33961781]; EPB41L5 (BioGRID) [PMID 33961781]; ESR2 (BioGRID) [PMID 29509190]; FASTKD5 (IntAct/BioGRID) [PMID 26496610]; FBXO7 (BioGRID) [PMID 27503909]; FZR1 (BioGRID) [PMID 33306668].
YPEL5 interacts with GCG (BioGRID) [PMID 33961781]; GDF15 (BioGRID) [PMID 33961781]; GDNF (BioGRID) [PMID 26186194]; GID8 (IntAct/BioGRID) [PMID 26496610, 27173435, 33961781]; GLB1 (IntAct/BioGRID) [PMID 27173435]; GNLY (BioGRID) [PMID 33961781]; GPS2 (BioGRID) [PMID 26186194]; GSC2 (IntAct/BioGRID) [PMID 32296183]; H1-6 (IntAct/BioGRID) [PMID 24981860]; H3C1 (BioGRID) [PMID 26527279]; H3C10 (BioGRID) [PMID 26527279]; H3C11 (BioGRID) [PMID 26527279]; H3C12 (BioGRID) [PMID 26527279]; H3C2 (BioGRID) [PMID 26527279]; H3C3 (BioGRID) [PMID 26527279]; H3C4 (BioGRID) [PMID 26527279]; H3C6 (BioGRID) [PMID 26527279]; H3C7 (BioGRID) [PMID 26527279]; H3C8 (BioGRID) [PMID 26527279]; HEXA (IntAct/BioGRID) [PMID 26496610]; HLA-DPB1 (BioGRID) [PMID 26186194, 33961781]; IKBKE (BioGRID) [PMID 27705791]; IKZF1 (BioGRID) [PMID 33961781]; JPH4 (BioGRID) [PMID 33961781]; KCTD6 (BioGRID) [PMID 33961781].
YPEL5 interacts with KIAA2013 (IntAct/BioGRID) [PMID 26496610]; KIF1B (IntAct/BioGRID) [PMID 26496610]; LECT2 (BioGRID) [PMID 33961781]; LETMD1 (IntAct/BioGRID) [PMID 26496610]; MAEA (IntAct/BioGRID) [PMID 24981860, 26496610, 27173435, 29911972]; MAGT1 (IntAct/BioGRID) [PMID 26496610]; MAP4K3 (BioGRID) [PMID 32640226]; MAPKBP1 (IntAct/BioGRID) [PMID 32296183]; MKLN1 (IntAct/BioGRID) [PMID 26496610, 27173435]; MRPL18 (BioGRID) [PMID 33961781]; MRPL4 (BioGRID) [PMID 26186194]; MRPS2 (BioGRID) [PMID 24981860]; MRPS24 (BioGRID) [PMID 24981860]; MRPS28 (BioGRID) [PMID 24981860]; MRPS35 (IntAct/BioGRID) [PMID 26496610]; NMB (BioGRID) [PMID 33961781]; NOVA1 (BioGRID) [PMID 20580816]; NUP188 (IntAct/BioGRID) [PMID 26496610]; ONECUT1 (BIND) [PMID 14988562]; PFDN5 (IntAct/BioGRID) [PMID 32296183]; PLAGL2 (IntAct/BioGRID) [PMID 32296183]; PRG2 (IntAct/BioGRID) [PMID 26186194, 28514442, 33961781]; PSMA1 (IntAct/BioGRID) [PMID 32296183]; RAB8A (IntAct/BioGRID) [PMID 27173435]; RANBP10 (IntAct/BioGRID) [PMID 20580816, 24981860, 26496610, 27173435].
YPEL5 interacts with RANBP9 (IntAct/BioGRID) [PMID 20580816, 24981860, 26496610, 27173435, 34383978, 35271311 and 1 more]; RECQL4 (BioGRID) [PMID 29229926]; RMND5A (IntAct/BioGRID) [PMID 26186194, 26496610, 27173435, 28514442, 29911972, 33961781]; RMND5B (IntAct/BioGRID) [PMID 27173435]; SHC3 (IntAct/BioGRID) [PMID 32296183]; SOX2 (IntAct/BioGRID) [PMID 23667531]; SS18L2 (IntAct/BioGRID) [PMID 26496610]; STYXL2 (IntAct/BioGRID) [PMID 27173435]; SYNCRIP (IntAct/BioGRID) [PMID 27173435]; TRAF5 (IntAct/BioGRID) [PMID 32296183]; TRIM28 (BioGRID) [PMID 32068487]; WDCP (IntAct/BioGRID) [PMID 27173435]; WDR26 (IntAct/BioGRID) [PMID 26496610, 27173435, 29911972]; WNT10A (BioGRID) [PMID 33961781]; ZNF655 (IntAct/BioGRID) [PMID 32296183].
YPEL5 is in a complex with ARMC8 (IntAct) [PMID 14681455, 33905682, 35682545]; GID4 (IntAct) [PMID 14681455, 33905682, 35682545]; GID8 (IntAct) [PMID 14681455, 33905682, 35682545]; MAEA (IntAct) [PMID 14681455, 33905682, 35682545]; MKLN1 (IntAct) [PMID 14681455, 33905682, 35682545]; RANBP10 (IntAct) [PMID 14681455, 33905682, 35682545]; RANBP9 (IntAct) [PMID 14681455, 33905682, 35682545]; RMND5A (IntAct) [PMID 14681455, 33905682, 35682545]; RMND5B (IntAct) [PMID 14681455, 33905682, 35682545]; WDR26 (IntAct) [PMID 14681455, 33905682, 35682545].